Gene list: positive regulation of nematode larval development (GO:0061063)
Species: Caenorhabditis elegans
Database: WormEnrichr library Coexpression Predicted GO Biological Process 2018
Set type: genes predicted for the term from their co-expression with genes already linked to it

Genes (200):
lin-2, clip-1, let-526, lin-17, bicd-1, unc-10, gid-2, zfh-2, unc-2, myrf-2, dre-1, bug-1, egl-15, daf-4, ptp-3, eff-1, egl-30, unc-51, mig-15, mca-2, egl-19, egl-8, unc-49, pac-1, unc-6,
ceh-6, syg-1, unc-41, feh-1, mgl-2, rbc-1, tpa-1, cgef-1, magi-1, lad-2, unc-26, lin-59, hif-1, ptb-1, egl-44, unc-79, unc-68, sup-37, F21D12.3, mab-31, unc-70, sma-9, ptl-1, mapk-15, gpa-7,
gbb-1, dep-1, cca-1, egl-2, blmp-1, kcc-2, unc-43, sem-4, ddr-1, tol-1, dys-1, ttx-1, zfp-1, pkc-1, ceh-18, deb-1, csnk-1, tag-180, camt-1, ark-1, unc-9, toca-1, nhr-3, B0198.3, unc-16,
smp-1, cfi-1, ace-2, unc-104, stn-1, unc-33, kin-20, tub-2, exc-5, lrch-1, pry-1, dyn-1, unc-13, mig-6, unc-83, unc-64, marc-5, zag-1, mca-3, sad-1, unc-80, atgp-1, par-1, apl-1, ccb-1,
gldi-7, nep-2, fmi-1, ajm-1, tmc-1, efn-2, frm-3, frm-2, snf-1, nlg-1, eps-8, jmjd-3.1, hda-4, syg-2, rgs-1, madd-2, unc-7, hlh-30, pde-4, svh-5, ZC190.4, gap-1, Y67D8C.9, unc-18, let-756,
daf-19, vab-3, ldb-1, zoo-1, tom-1, spc-1, rgl-1, pde-1, cdk-14, slo-1, plx-1, uig-1, klc-2, lgc-39, grk-2, che-3, kin-36, cdh-3, rbf-1, syd-1, soc-2, kin-29, pros-1, cst-2, qui-1,
apa-2, lin-14, sup-12, unc-82, mrp-1, jac-1, unc-44, tag-343, alg-1, exc-7, asd-2, jph-1, pat-2, dlk-1, gar-3, F43B10.1, dsh-1, mig-10, gsa-1, snf-11, hlb-1, unc-14, F10E7.9, egl-10, jnk-1,
kin-2, dgk-1, rrc-1, dyc-1, rig-6, mlk-1, aex-3, unc-73, rpm-1, acy-1, olrn-1, unc-36, unc-53, unc-115, tax-6, acy-3, unc-103, gpb-1, abts-3, plx-2, shn-1, cpna-5, che-12, syd-2, plc-1
